Organism: Homo sapiens
Source: DrugCentral

Targets (4):
- CYP2D6 (cytochrome P450 family 2 subfamily D member 6 (gene/pseudogene)): pKi 5.409; enzyme
- DRD2 (dopamine receptor D2): pKi 6.42; gpcr
- HRH1 (histamine receptor H1): antagonist; mechanism of action; pKi 8.699; gpcr
- HTR2A (5-hydroxytryptamine receptor 2A): pKi 7.3; gpcr

Compound: hydroxyzine
